Organism: Homo sapiens
Source: ChEA3 tissue library, other lower GI
Content: genes co-expressed with the factor in samples of this tissue

Co-expressed genes (300):
SUMO2, ANAPC10, C1orf54, TMSB15A, PAGE4, TCEAL7, MRPS18C, IFTAP, MRPS6, TCEAL8, LSM5, NGDN, FAM204A, GSTM5, UBE2T, EEF1AKMT1, LDB2, NIFK, RBIS, HIKESHI, ACOT13, HVCN1, FKBP7, CCDC28B, MED4,
RWDD1, TMEM14A, SNRPE, RBM4B, TIMM9, CKS2, PSMA2, MRPL50, AC027612.6, RPL39L, SMIM8, UQCRB, PRR4, IFT52, CDC40, TPRKB, DYRK4, ARMCX5, GPX7, RBMX2, SSR3, TMEM60, ZNF232, DNAJC19, NRM,
KLF2P2, LSM3, GET1, SDHAF3, ADPRM, RCC1, POLR2K, TLE4, DNAJC9, MRPL22, RPL22, LSM6, DDX50, SUB1, DARS1, RPL35A, DNAJC12, RBM4, TMEM18, SNRPF, CAMLG, TOMM5, SKIC8, MAGOH, SARNP,
TEFM, MED31, DPH5, SF3B6, MRPS14, NSA2, PLGRKT, EID1, RP11-195F19.5, H2AZ1, CZIB, COMMD6, MRPL30, ZC3H15, TRIAP1, LYRM4, C12orf76, WASHC3, SNHG32, MYG1, CKLF, POLR3GL, SPAG16, POLR1H, NDUFAF2,
ALKBH2, CKAP2, RPL39, PPIH, ELP4, COMMD3-BMI1, MRFAP1L1, EXOSC1, HOXA10, DPP6, UTP23, HDDC2, POLR2G, TRAPPC2L, ZNF691, LSM2, CCNB1IP1, NPM3, STX8, ZSCAN9, MAGOHB, NDUFB6, CDKN3, CCNB2, ST13,
RPLP1, SNRPB2, CMSS1, DGUOK, ANXA2R, TCEAL9, MRPL32, CCDC59, BCL2L12, CETN3, BCCIP, TCEAL5, NUDT5, PHF5A, CFAP36, CEBPZ, RBP7, MRPL40, HSBP1, ING4, MRPL17, TUBA3D, BORCS7, YAF2, RPA2,
NOB1, ARMH4, TXN, DCTN3, BEX3, TRMT10C, NUTF2, DHX29, SMIM11B, POP5, IFI27L2, RP11-196G11.1, TMEM107, RPS15A, NUDT1, KCNIP1, ERH, COX7A1, CHURC1, PEMT, MDP1, FKBP3, YAE1, BCAN, CENPW,
SKA2, SETD9, MRPS9, CBY1, MRPL47, EXTL2, ERICH6, C14orf119, SSBP1, THOC7, SSB, HPF1, LSM1, RBMX, WHR1, RP11-108M9.5, CTC-359D24.3, DNAJC8, ENY2, NBDY, STMN1, PPIC, TMBIM4, PIGBOS1, SWI5,
C19orf48P, MKKS, IFITM1, RPP25L, ASPHD1, MRPL1, BRF2, YBEY, CWC15, POLR2F, TAF11, SMIM20, TZMP1, UQCRH, RPL5, SEC61B, CMC2, BRK1, TMSB4XP4, BACC1, RBM48, CEP15, TMEM11, CCDC51, SYTL4,
POU2AF3, SNAPC5, ITGB3BP, EXOSC7, FABP5, RTRAF, ZCCHC17, CRABP2, NME1, TMEM35B, SNRPD1, ZC3HC1, COA6, RPAIN, THAP3, RP11-114H7.1, CFAP20, DDAH2, GTF2A2, UQCC2, THYN1, LARP7, RPS23, GARIN5A, COIL,
RP11-80H18.3, PARP2, PTRH2, C12orf57, GCSH, NABP2, OAZ2, DIRAS1, SEC61G, C8orf76, MRPL36, RPL30, HCFC1R1, PAM16, TMEM126A, CDKN2C, TMEM39B, PSMG2, BEX4, NUDT2, TMSB15B, ZNF830, ZNF271P, RPL22L1, SNRPG,
ZCCHC9, TMEM256, NUFIP1, RP11-231P20.6, PHAX, TDG, SNRPD2, CKS1B, PIN4, F10, C8orf89, COMMD1, CIBAR1, TMEM126B, PDCD5, PUS3, MRPL13, NRG2, RAB3A, FOXS1, AARSD1, SPIN2B, TMEM9, SNRPC, SNAP47

Transcription factor: ZNF22 (zinc finger protein 22)
